Relations of Homo sapiens SLC22A11 in MSigDB transcription factor motif sets, through Pathway Commons

SLC22A11 has its expression controlled by AR; ESRRA; HNF4A; MEIS1; MYB.